PCSK7
Homo sapiens, miEAA, NPInter mature

microRNAs (25):
hsa-miR-345-5p, hsa-miR-665, hsa-miR-185-3p, hsa-miR-631, hsa-miR-30d-3p, hsa-miR-4644, hsa-miR-495-3p, hsa-miR-129-5p, hsa-miR-521, hsa-miR-33b-3p, hsa-miR-934, hsa-miR-652-3p, hsa-miR-4306, hsa-miR-614, hsa-miR-376c-3p, hsa-miR-30e-3p, hsa-miR-346, hsa-miR-22-3p, hsa-miR-670-3p, hsa-miR-199a-5p, hsa-miR-183-3p, hsa-miR-6835-3p, hsa-miR-5688, hsa-miR-4312, hsa-miR-639
